Organism: Rattus norvegicus
Source: Alliance of Genome Resources disease annotations
Evidence codes: IEA electronic annotation

Associated genes (1):
- Tat (tyrosine aminotransferase): implicated via orthology, IEA based on TAT (Hsa)

Further genes annotated to more specific terms (2):
Fah, Hpd

Disease: tyrosinemia
An amino acid metabolic disorder that involves impaired break down of the amino acid tyrosine.
Identifier: DOID:9275
Synonyms: FAH deficiency; fumarylacetoacetase deficiencies; fumarylacetoacetase deficiency; fumarylacetoacetase deficiency disease; fumarylacetoacetase deficiency diseases; Hereditary Tyrosinemia
Parent terms: is a Metabolic Brain Diseases, Inborn; is a amino acid metabolic disorder
Child terms with annotated genes: tyrosinemia type II (1); tyrosinemia type I (1); tyrosinemia type III (1); hawkinsinuria (1)
